Organism: Macaca mulatta
Source: Gene Ontology annotations
Aspect: biological process
Evidence codes: IBA biological aspect of ancestor; IEA electronic annotation

Genes annotated directly (2):
- AKR1C2 (aldo-keto reductase family 1, member C2): involved in, IBA
- LOC711440 (aldo-keto reductase family 1 member C3): involved in, IBA; IEA

Genes annotated directly: involved in, IEA (6):
LOC106996453, SULT1C4, CBR4, AKR1A1, AKR1B1, AKR7A2

GO term: doxorubicin metabolic process
The chemical reactions and pathways involving doxorubicin, an anthracycline antibiotic, used in cancer chemotherapy.
Identifier: GO:0044598
Parent terms: is a glycoside metabolic process; is a polyketide metabolic process; is a primary alcohol metabolic process; is a ketone metabolic process; is a tertiary alcohol metabolic process
